Organism: Drosophila melanogaster
Source: Gene Ontology annotations
Aspect: molecular function
Evidence codes: IBA biological aspect of ancestor; IDA direct assay; IEA electronic annotation; IMP mutant phenotype; ISS sequence or structural similarity

Genes annotated directly (7):
- wisp (wispy): enables, IDA (part of cytosolic mRNA polyadenylation; has input nanos; has input bcd; has input osk; has input cort) PMID:18434412; IEA; ISS; IBA; 1 more
- CG46385 (uncharacterized protein): enables, IEA; ISS; IBA
- MTPAP: enables, IMP PMID:27176048; IEA; ISS; IBA
- Gld2: enables, IDA PMID:18780789; IEA; ISS; IBA; 1 more
- Trf4-1 (Topoisomerase related function 4-1): enables, IDA PMID:18765642; IEA; IBA
- hrg (hiiragi): enables, IDA PMID:11319863; IEA; IBA; ISS PMID:10908584
- Trf4-2 (Topoisomerase related function 4-2): enables, IEA; ISS; IBA

GO term: poly(A) RNA polymerase activity
Catalysis of the reaction: ATP + RNA(n) = diphosphate + RNA(n)-3'-adenine ribonucleotide. The primer may be an RNA or DNA fragment, or oligo(A) bearing a 3'-OH terminal group.
Identifier: GO:1990817
Synonyms: polynucleotide adenylyltransferase activity; RNA adenylating enzyme; RNA adenyltransferase activity; RNA adenylyltransferase activity
Parent terms: is a adenylyltransferase activity
